Organism: Homo sapiens
Source: Enrichr library Rummagene signatures
Set type: gene sets mined from supplementary tables of open-access papers
Resource: https://rummagene.com/

Labelled down (1518):
AADAC ABCA7 ABCB8 ABCC1 ABCC2 ABCC6 ABHD3 ABLIM2 ABRAXAS1 ACACA ACACB ACAD11 ACAD9 ACADSB ACBD7 ACOT11 ACOX1 ACSF2 ACSF3 ACTA2 ACTL6B ADA ADAM10 ADAM17 ADAMTS10
ADAMTS13 ADD3 ADGRA2 ADGRA3 ADGRB2 ADNP2 ADPRH ADSS1 AFMID AGAP1 AGAP2 AGPAT4 AGPAT5 AHI1 AHNAK AIF1L AK2 AK3 AKAP1 AKAP12 ALDH1A3 ALDH5A1 ALDH7A1 ALG1 ALG11
ALG1L2 ALPK1 AMFR AMN1 AMY1A AMY1B AMY1C AMY2A AMY2B AMZ2 ANAPC2 ANKEF1 ANKMY1 ANKRD10 ANKRD23 ANKRD39 ANKRD40 ANKRD6 ANO8 ANO9 ANXA3 ANXA9 AP1G1 AP1M2 AP1S3
AP3S1 APEH APOM ARC AREG ARF5 ARG2 ARGLU1 ARHGAP18 ARHGAP4 ARHGAP8 ARHGEF10L ARHGEF15 ARHGEF16 ARHGEF19 ARHGEF5 ARHGEF9 ARRB2 ARRDC4 ARSA ARTN ARVCF ASAH2 ASB18 ASIC1
ASPH ASPNAT ASRGL1 ATAD5 ATF7IP2 ATG10 ATG12 ATP11A ATP5F1D ATP6V0E2 ATP8B1 ATP9A AXIN2 B3GNT3 B4GALNT1 BACE2 BAHCC1 BAIAP2L2 BAIAP3 BBC3 BBIP1 BBS1 BBS7 BCKDHA BCKDHB
BCL7A BDH1 BEND6 BEST1 BEX1 BEX2 BICRAL BIK BIN1 BLM BLTP3B BMAL1 BMERB1 BMP2K BMP4 BMP7 BMPR1A BNIP2 BOD1 BOD1L2 BOLA1 BORCS7 BRCA1 BRIP1 BSCL2
BSDC1 BSN BTBD2 BTC BTG2 BUB1B-PAK6 C1RL CA11 CA2 CALD1 CALHM2 CAMK2D CANT1 CAPN1 CAPS2 CARF CARMIL1 CARMIL2 CASK CASKIN1 CASP2 CATSPER3 CATSPERQ CAV1 CAV2
CBR4 CCDC117 CCDC121 CCDC125 CCDC136 CCDC146 CCDC191 CCDC74A CCDC74B CCDC88B CCK CCNB3 CCNE1 CCNG1 CCNL2 CCT6B CD164 CD46 CD70 CD79A CDA CDC27 CDC42SE1 CDC6 CDCA7
CDCP1 CDH1 CDH15 CDH3 CDK16 CDK2 CDK20 CDKAL1 CDKN2A CDPF1 CDS1 CDT1 CEBPA CENPH CENPV CEP112 CEP68 CEP95 CFAP20DC CFAP43 CFAP58 CFAP70 CFAP97 CGN CGNL1
CHAF1A CHAF1B CHCHD10 CHEK1 CHRD CHST15 CHTF18 CHURC1-FNTB CIB2 CIBAR1 CIRBP CISD3 CITED4 CKAP2 CKB CKMT1A CKMT1B CLBA1 CLCN3 CLCN5 CLDN3 CLDN7 CLEC11A CLMN CLN8
CLU CMIP CMTM7 CMTM8 CNGB1 CNKSR1 CNN2 CNN3 CNNM2 CNOT7 CNTNAP3 CNTNAP3B CNTNAP3C COBL COL10A1 COL11A2 COL12A1 COL1A1 COL4A4 COL9A3 COPG1 COPG2 COQ10B COQ5 COQ7
COX11 COX15 COX6B2 CPA4 CPLANE2 CPNE7 CPOX CPS1 CPSF1 CPSF2 CPT1C CRABP2 CREB3L4 CRIP1 CRLF1 CROCC CRYBG2 CRYGS CRYL1 CRYM CSAD CSTA CTAGE1 CTAGE15 CTAGE4
CTAGE6 CTAGE8 CTAGE9 CTHRC1 CTNNB1 CTNNBIP1 CTNND1 CTSH CTSL CTSV CTXN1 CXCL16 CYB5B CYB5D1 CYB5R2 CYCS CYFIP2 CYP27B1 CYP2R1 CYP2S1 CYS1 CYSRT1 D2HGDH DAG1 DAPK2
DBNDD1 DCBLD2 DCLRE1A DCTPP1 DCUN1D1 DCXR DDB2 DDIT4L DDR1 DDX17 DDX3X DDX42 DEF6 DENND1A DENND5B DEPDC5 DEPTOR DFFB DHCR7 DHDH DHFR DHFR2 DHRS3 DHX29 DHX32
DHX40 DIRAS1 DIXDC1 DLG1 DLG3 DLX4 DMKN DMTN DMXL2 DNAAF11 DNAAF3 DNAJA3 DNAJA4 DNAJC16 DNMT3B DOK7 DOP1B DPEP3 DPH6 DPYSL3 DRC10 DRC12 DSCC1 DTL DUSP5
DYM DYNC2I2 DYNLT2B DYNLT3 E2F2 E2F8 EAF2 EBP ECHDC2 EDRF1 EEF2K EEF2KMT EFEMP2 EFNB1 EFR3A EGFL7 EHMT1 EIF4B EIF4E EIF4E3 EIF5A EIF5AL1 ELAC1 ELAPOR2 ELFN2
ELL3 ELMO3 ELOVL6 ELOVL7 EMB EME1 EME2 EML1 EML2 ENDOD1 ENGASE ENOX1 ENPP4 ENTPD2 ENTREP3 EPCAM EPOP EPS15 ERBB3 ERCC8 ERG28 ERI2 ERMAP ERMP1 ESCO2
ESD ESPN ESRP2 ESYT2 ETNK2 ETV2 ETV5 EVA1C EVI5L EXD2 EXOC6B EXOSC9 EZR F11R F12 FA2H FABP5 FABP5P3 FAHD1 FAM117A FAM149A FAM149B1 FAM185A FAM204A FAM3C
FAM53B FAM86B1 FAM86B2 FAM8A1 FANCA FANCD2 FANCF FANCI FANK1 FAR1 FARSB FAS FASN FAT1 FBLN1 FBXL15 FBXO16 FBXO2 FBXO31 FBXO4 FBXO42 FBXO6 FCGBP FCSK FDXR
FEM1A FGD6 FGF7 FGFR2 FGFR3 FHL1 FHL2 FIG4 FIGNL1 FKBP1B FLYWCH1 FNTB FOLR1 FOXF1 FOXL1 FRAS1 FSD1 FUBP1 FUCA1 FXYD3 FYTTD1 GAA GABRG2 GAL GALNT18
GALNT5 GALNT6 GAMT GAPVD1 GARNL3 GAS6 GCAT GDF15 GDPGP1 GGACT GGN GGT1 GGT2P GGT3P GGTLC1 GGTLC2 GGTLC3 GIN1 GINS2 GJB2 GJB3 GJC1 GLB1L2 GLDC GLDN
GLG1 GLI1 GLT8D2 GLUL GM2A GMPPB GNAZ GNG4 GNG7 GON4L GOT1 GPC1 GPC4 GPR160 GPRC5A GRB14 GRB7 GRHL1 GRHL3 GRID2IP GRIN2C GRIN2D GRK3 GRM4 GSN
GSR GSTO2 GSTP1 GUCA1B GUF1 H1-0 HACD2 HADH HAPLN3 HAS3 HAUS5 HBE1 HBS1L HCFC1R1 HCN2 HDAC6 HDDC3 HDGF HEATR6 HELLS HES2 HES6 HESX1 HEXIM2 HEYL
HID1 HKDC1 HLA-DMA HLA-DOA HMGN5 HNRNPL HOMEZ HOOK1 HOOK2 HOXA4 HOXA9 HOXB4 HOXB6 HOXB8 HOXB9 HOXC4 HOXC9 HPS6 HPSE HS3ST1 HSD11B2 HSH2D HSP90AB1 HSP90AB3P HSPA12A
HSPA5 HSPG2 HTATIP2 HUWE1 HYAL1 HYAL4 ID2 IDE IDH1 IDH2 IER5L IFT140 IFT38 IFTAP IGF2 IGFBP2 IGSF8 IL17RB IL18 IL18RAP IL1RN IL20RB IMMP1L IMPACT INAVA
INPP5B INPP5F INTU INVS IPO5 IPO7 IQCE IQCK IQCN IRF2BPL IRF5 ISLR ISYNA1 ITGB1BP2 ITGB4 ITPKA ITPRID2 ITSN1 JADE1 JAG2 JAK3 JCAD JMJD7 JMJD8 JTB
JUND JUP KANK1 KANK3 KAT8 KBTBD11 KCNE5 KCNG3 KCNH3 KCNK1 KCNMB4 KCNQ2 KCNRG KCP KDELR3 KDM4A KDM4C KDM4D KDM4E KDM4F KDM5D KDM6A KHK KICS2 KIF21A
KITLG KLC3 KLF8 KLHDC4 KLHDC7B KLHL35 KLK10 KLK5 KMT2E KRABD5 KREMEN2 KRR1 KRT15 KRT18 KRT19 KRT6A KRT6B KRT6C KRT8 KRTAP19-1 KRTAP3-3 LAMA2 LAMA3 LAMC3 LAMP3
LAPTM4B LARGE2 LARP1B LARP7 LAT LDAH LDHD LENG9 LEPR LETM1 LGALS3BP LGALS7 LGALS7B LHPP LHX6 LIAS LIG1 LIPE LIPH LIPM LLGL2 LMBR1 LMNB2 LMO2 LMTK3
LMX1B LNX2 LOXL1 LOXL4 LRBA LRFN1 LRP4 LRP8 LRPPRC LRRC1 LRRC10 LRRC20 LRRC37A LRRC37A2 LRRC37A3 LRRC37B LRRC56 LRTOMT LSR LTK LURAP1L LY6D LY9 LYG1 LYRM9
M1AP MACROH2A2 MAGEB1 MAGEB2 MAGEB4 MAGED1 MAL2 MALL MALT1 MAMSTR MAN1C1 MANBA MAOB MAP2 MAP4K2 MAP7 MAPT MAST1 MATCAP2 MBTD1 MBTPS1 MCF2L MCM5 MCMBP MDFI
MDGA1 MDK MDM2 ME2 MESP1 MEST METAP1D METRN METTL16 METTL27 MFAP3L MFSD11 MGAT4A MGST3 MIA2 MIB2 MICU2 MID1 MID1IP1 MIEF2 MIIP MIX23 MKS1 MLXIPL MMP15
MMP17 MMS22L MNS1 MNX1 MOV10 MPIG6B MPP7 MPPE1 MPZL2 MRAS MRNIP MRPL38 MRPS15 MRPS27 MRRF MRTFB MSH5 MSI2 MST1 MST1L MST1R MSTO1 MTAP MTARC1 MTIF3
MTO1 MTREX MTUS1 MUC1 MUSTN1 MVB12B MVD MXI1 MYCL MYCLP1 MYH10 MYO18A MYO1D MYO1E MYO5B MYO5C MYO6 MYRF MYT1 NAGA NALF2 NAP1L4 NCAPH2 NDC1 NDRG2
NDRG3 NDRG4 NDUFB10 NDUFB9 NEBL NEIL1 NEK3 NETO2 NF2 NFATC1 NHERF1 NHSL3 NIPSNAP1 NIPSNAP2 NIT1 NKD2 NLGN2 NLRX1 NMB NMRAL1 NMRK1 NMU NOA1 NOL6 NOMO1
NOMO2 NOMO3 NOP53 NOS3 NOTCH3 NPDC1 NPHP1 NPM2 NPNT NRARP NRF1 NRN1L NSD1 NSD3 NSF NSMCE2 NT5C3B NT5DC1 NT5M NTRK3 NTSR1 NUCB2 NUCKS1 NUDT6 NUDT8
NUP58 NUP62CL NUP85 NXN OCLN ODAD2 OLFM2 OLFML2A OMA1 OR10G2 OR5L1 OR5L2 ORC1 OSBPL3 OTX1 OXTR P4HB P4HTM PABIR2 PAFAH1B3 PAGR1 PAK6 PALD1 PALM PALM3
PAOX PAPLN PAQR4 PAQR6 PATJ PAX4 PBX1 PCBD1 PCBP2 PCCA PCCB PCDH1 PCNA PCSK4 PCSK5 PCYOX1L PCYT2 PDE2A PDE4B PDE9A PDGFB PDGFRL PDIA5 PDLIM3 PDP1
PDSS2 PEBP1 PEBP4 PECR PELP1 PEX11B PFAS PFN2 PGAP2 PHGDH PHLDA3 PHLDB2 PIERCE1 PIGV PIGZ PIK3C2B PIK3CB PIM2 PIP5KL1 PIR PITPNC1 PITX2 PKN3 PKP3 PLA2G12A
PLA2G4F PLCD1 PLCD3 PLCG2 PLCXD1 PLD1 PLD2 PLEKHB1 PLEKHG5 PLEKHH3 PLEKHS1 PLOD1 PLPP2 PLS1 PLTP PLXNB2 PNISR PNPO POGLUT2 POLA2 POLB POLH POLL POLR2J POLR2J2
POLR2J3 POPDC1 PPDPF PPIL6 PPL PPM1D PPM1M PPP1R14C PPP1R1C PPP2R5A PPP3CB PRDM2 PREPL PREX1 PRIM1 PRKACB PRKCH PRKX PRKY PRODH PRPF39 PRPF40B PRPH PRPS2 PRR22
PRR5 PRSS12 PRSS16 PRSS22 PSIP1 PSMD1 PSTK PSTPIP2 PTGES2 PTGFRN PTH2 PTK7 PTMA PTP4A1 PTPA PTPN4 PTPN6 PTPRF PTPRH PTPRN2 PTPRS PTPRU PXYLP1 QRSL1 QTMAN
RAB11FIP4 RAB12 RAB15 RAB17 RAB26 RAB37 RAB38 RAB3A RAB40A RAB40AL RAB40B RAB4A RABGAP1L RABL3 RABL6 RAC3 RAD50 RAD51D RAD52 RAD54L RALGPS1 RAMP1 RAP1GAP2 RAP2C RASGEF1A
RASIP1 RASL11A RAVER2 RBBP4 RBFA RBM10 RBPMS2 RCC1 RCC2 RCOR2 RDH12 RECQL4 RECQL5 REEP6 RETREG1 RFC1 RFC5 RFLNB RFX2 RGS5 RHBDD1 RHBDF2 RHBG RHOD RHOF
RHOT1 RHOV RIC1 RIMKLA RINL RIPK2 RMI1 RNASE1 RNASE13 RNF126 RNF130 RNF139 RNF141 RNF2 RNF216 RNFT2 ROCK2 RPL13 RPL22 RPL22L1 RPL23A RPN1 RPS29 RPS6KB1 RREB1
RRM2 RRN3 RRN3P2 RSAD1 RSPH1 RSPH14 RSPH3 RTEL1 RTKN RTKN2 RTN3 RTTN RUFY2 S100A14 S100A4 S100PBP SAC3D1 SACK1F SACK1H SAMD12 SAMD13 SAPCD1 SARS2 SAXO6 SBK1
SCAI SCARA3 SCARB1 SCD SCG2 SCOC SCPEP1 SCRN2 SDCCAG8 SDR42E1 SEC11C SEC22B SEC31B SECISBP2 SELENON SELENOP SEMA3B SEMA4G SEMA6B SEMA6C SEPHS2 SEPTIN9 SERBP1 SERINC2 SERPINB5
SERPINB9 SERTAD2 SET SETSIP SFR1 SFXN2 SGSM3 SH3YL1 SHANK2 SHBG SHMT1 SHPK SHROOM2 SHROOM3 SHTN1 SIAE SIGIRR SIPA1 SIPA1L2 SIRAL2 SIRPA SIRT5 SKA1 SKA2 SKIC8
SKP2 SLC12A7 SLC13A2 SLC16A1 SLC16A10 SLC16A5 SLC16A9 SLC17A5 SLC19A1 SLC1A1 SLC24A1 SLC25A1 SLC25A23 SLC25A39 SLC25A40 SLC27A1 SLC27A3 SLC27A5 SLC33A2 SLC34A3 SLC35A1 SLC35B1 SLC35D2 SLC37A4 SLC38A10
SLC38A5 SLC39A11 SLC43A2 SLC44A2 SLC44A3 SLC46A1 SLC67A1 SLC68A1 SLC6A8 SLC8A2 SLC9A7 SLC9D1 SLCO4A1 SLTM SMAD4 SMARCA1 SMARCA5 SMARCD2 SMARCD3 SMC1A SMIM14 SMIM3 SMO SMPD3 SMPDL3B
SNCB SNN SNRNP40 SNX10 SNX13 SNX27 SOCS6 SORD SOX8 SP1 SP6 SPACA9 SPATA13 SPATA7 SPATS2 SPC25 SPEF2 SPEG SPIDR SPNS2 SPOPL SPRR1B SPRR2A SPRR2B SPRR2D
SPRR2E SPRR2F SPRR2G SPRY3 SPTB SPTBN2 SQLE SRD5A3 SREBF1 SRPX SRR SSH1 SSH3 ST13 ST13P4 ST13P5 ST14 ST6GAL1 STAG1 STARD7 STAT3 STC2 STIMATE STK39 STMN3
STN1 STOX1 STRADA SUCLA2 SUFU SULT1A1 SULT1A2 SULT1A3 SULT1A4 SULT4A1 SUMF2 SUMO2 SUN3 SUOX SVIP SYN2 SYNE4 SYNGR1 SYT1 SYT3 SYT7 SYTL1 TAB3 TADA1 TAF12
TARBP1 TATDN1 TBC1D19 TBC1D30 TBC1D32 TBC1D8B TBCCD1 TBCD TBCK TBL1XR1 TBXA2R TCF25 TDRD1 TDRD3 TDRD6 TEAD2 TEKT4 TESC TEX14 TEX2 TFB1M TFCP2L1 TGM6 THEM4 THRA
TIAL1 TIMELESS TIMM21 TJP3 TK1 TKFC TLE2 TLX3 TM7SF2 TMC4 TMC8 TMED6 TMEM106B TMEM117 TMEM141 TMEM143 TMEM144 TMEM14A TMEM209 TMEM218 TMEM25 TMEM40 TMEM52 TMEM59L TMEM61
TMEM63C TMEM67 TMEM74B TMEM86B TMEM8B TMEM97 TMEM98 TMIE TMOD3 TMTC3 TMTC4 TNFRSF10A TNFRSF10B TNFRSF10C TNFRSF10D TNFRSF18 TNFRSF25 TNFSF9 TNIK TNKS TNNI3 TOB1 TOMM22 TOMT TONSL
TOP1 TOX2 TP53I11 TP53INP1 TPD52 TPD52L1 TPM2 TPT1 TPT1P8 TRAP1 TRAPPC6A TRAPPC9 TRDMT1 TRIB1 TRIB3 TRIM13 TRIM2 TRIM46 TRIM54 TRIM58 TRIM59 TRIM65 TRIM66 TRMT10A TRMT5
TRNP1 TRPM4 TRUB1 TSLIG3C TSPAN1 TSPAN14 TSPAN15 TSPAN33 TSPAN5 TTC28 TTC39A TTC39C TTC9B TTLL1 TTLL3 TUBGCP3 TYW2 UBAC1 UBE2H UBE2M UBE2W UBXN4 UGGT2 UNC5A UNC5B
USP48 USP6NL UXT VAPA VASH1 VAV1 VCAN VEZF1 VPREB3 VPS13A VPS13D VSIG10 VSIG10L VSIR VSNL1 VTI1A VWA1 VWA5B2 VWA8 WASHC5 WDR33 WDR43 WDR7 WDR91 WDR97
WNK2 WNT10B WNT6 WWC1 XPC XPNPEP1 XRCC1 YBX2 YIPF2 YTHDF1 YWHAE YWHAH YY1AP1 ZBTB25 ZBTB3 ZC3H6 ZC4H2 ZDBF2 ZDHHC11 ZDHHC11B ZDHHC20 ZDHHC6 ZFAND4 ZFP36 ZGRF1
ZIC4 ZNF18 ZNF2 ZNF207 ZNF248 ZNF25 ZNF277 ZNF318 ZNF428 ZNF449 ZNF48 ZNF518A ZNF518B ZNF618 ZNF641 ZNF664 ZRANB3 ZSWIM7

Set: PMC4322991-oncotarget-05-12083-s001.xls-LOVO-638 -NC down-Table S1 Downregulated Genes In miR-638 Transfected LoVo Cells
Study: PMC4322991
